Compound: TILIROSIDE
Species: Homo sapiens
Database: Probes & Drugs

Targets (5):
- CA7 (carbonic anhydrase 7): biochemical pActivity 8.34
- CYP3A4 (cytochrome P450 family 3 subfamily A member 4): biochemical pActivity 6.16
- CA4 (carbonic anhydrase 4): biochemical pActivity 5.26
- TYR (tyrosinase): biochemical pActivity 4.11
- CA12 (carbonic anhydrase 12): biochemical pActivity 6.87
